# somatic stem cell population maintenance

Organism: Drosophila melanogaster
Source: Gene Ontology annotations
Aspect: biological process
Evidence codes: IDA direct assay; IMP mutant phenotype

Any process by which an organism retains a population of somatic stem cells, undifferentiated cells in the embryo or adult which can undergo unlimited division and give rise to cell types of the body other than those of the germ-line.

Genes annotated directly (20):
- arm (armadillo): involved in, IMP PMID:12783796
- Axn (Axin): involved in, IMP PMID:12783796
- CG46339 (uncharacterized protein): involved in, IMP PMID:26440886
- chic (chickadee): involved in, IMP PMID:24346697
- CycE (Cyclin E): involved in, IDA PMID:19914234
- da (daughterless): involved in, IMP PMID:20147375
- dom (domino): involved in, IMP PMID:24244183
- dsh (dishevelled): involved in, IMP PMID:12783796; IMP PMID:16256740
- esg (escargot): involved in, IMP PMID:26077448; IMP PMID:26760955; IMP PMID:28428611
- H (Hairless): involved in, IMP PMID:20147375
- His2Av (Histone H2A variant): involved in, IMP PMID:24244183
- Mad (Mothers against dpp): involved in, IMP PMID:16256740
- mam (mastermind): involved in, IMP PMID:19474148
- Med (Medea): involved in, IMP PMID:16256740
- pie (pineapple eye): involved in, IMP PMID:25959206
- scny (scrawny): involved in, IMP PMID:19039105
- sgg (shaggy): involved in, IMP PMID:12783796
- shg (shotgun): involved in, IMP PMID:18641633
- smo (smoothened): involved in, IMP PMID:16256740
- zfh1 (Zn finger homeodomain 1): involved in, IMP PMID:26077448

Identifier: GO:0035019
Parent terms: is a stem cell population maintenance
